BHLHE41 (basic helix-loop-helix family member e41)
Homo sapiens, ChEA3 tissue library, retina

Content: genes co-expressed with the factor in samples of this tissue

Co-expressed genes (300):
STK35, SLC25A4, PLEKHB1, COBLL1, USP2, UBE2QL1, TRAC, MXRA7, RDH8, DTNBP1, MT3, PPM1H, MEGF9, GOLGA1, ADIPOR1, ENO2, ANKRD33, ESPN, SAMD8, NDNF, BBOF1, NRTN, TOB1, ARL3, GNAZ,
MEF2D, EIF4E1B, SELENOK, NR1D1, HCN1, SNCB, CIPC, TSHZ1, FBXO36, MEF2C, GPR137B, DSCAML1, ATXN1, RCAN2, TRAJ49, KCNB1, GNB5, PRCD, RTBDN, PACSIN1, WNK2, CAMK1D, NOL3, GLB1L2, NEURL1,
IGIP, OR13J1, AFF1, BICDL1, PPP1R3F, PER1, CYGB, PDE6G, STAC2, CNGB1, OSBP2, ALPL, MAP4K1, HK1, CPEB4, NSF, MARCHF9, ADRB1, GLS2, GABARAPL1, MAK, GUCA1C, COX7A1, SLC15A4, NIM1K,
VOPP1, TCEAL3, SNAP25, PITPNM2, CFAP77, SCAMP5, POU6F1, TPRG1L, CDIPTOSP, RGS9BP, RP1L1, BRD3OS, LMOD1, B4GAT1, LRIT2, HPCAL4, PFKP, MYL4, VDAC1, SLC24A2, JAKMIP1, SH3GL2, SLC38A3, LIN7B, TBC1D10A,
WDTC1, NAPB, RASGRF1, NR3C2, CFAP36, IDH3A, AKNA, PKP1, DYM, EFR3A, CBX7, CDS1, LRRC23, PODXL, SPRYD3, TOM1L2, OPN1LW, ARR3, PHYH, PPP3CC, PLCD4, AMIGO1, WBP2, NXPH3, DEFB119,
COXFA4L2, TSPAN7, RTN4RL1, CLSTN1, TAFA3, SYNGR1, SPEF1, SLC46A3, KDF1, ST3GAL5, SLC17A7, HLF, RP11-169I9.2, CYB5D1, MORN5, AGT, ATP6V0A1, EGF, PDCD4, RAB18, ASB8, SLC6A6, TOB2, TRNP1, TULP1,
PDZD2, GPX3, PDZPH1P, CLCNKA, FBXW4, GAREM1, RIBC1, DBP, SGIP1, ALDOC, RAI2, SLC2A3, ZNF875, NEBL, GRK7, OPN1MW3, SHROOM2, SYNDIG1L, ZNF467, IQGAP2, ARMC9, PER3, ENPP5, C2CD2, ARID5A,
TMEM132C, RP5-1187M17.10, VPS37A, PPIP5K1, PEBP4, STXBP1, GABRG3, GPI, YPEL3, OR6B3, LRTM1, FAAH2, MTUS1, RHCG, FYCO1, PIP5K1B, GABARAPL2, CDR1, AGPAT3, SLC24A1, PINK1, CPNE6, ABCG4, VAT1L, GPR158,
SLC12A5, BCL6, MCUR1, CABP4, ANAPC16, MAPK4, DNAJC6, ARSG, TRAJ41, BEX5, CASZ1, GRK1, MTCL1, DYNC1I1, SAXO5, PPP2R2B, YBX3, NTRK2, HCST, RNF6, RAB3A, FEV, MID2, SLC24A4, SNRPN,
GNAT1, IQSEC1, HERC3, VTN, PCBP3, REEP6, PLA2G4C, GRINA, TCEAL6, HTRA1, XYLT1, ASPHD2, DRD4, MAN2A2, PCSK1N, PTPRN, SLC32A1, PCP4, FAM149A, TMEM221, MTATP6P1, GUCA1A, LGALSL, GABRR1, FRMPD2,
ESRRB, C19orf81, MTIF3, ROM1, FAM222A, TMCC2, ADD1, SLC23A2, CDIP1, PHYHIP, GABRD, GOLGA2P1, OPN1SW, PAIP2B, TMEM59L, ZNF385A, MBNL2, NAAA, MNDA, RIMKLA, SLC41A1, CTD-2026G22.1, FAIM2, CLMB, GUCY2D,
CDK5R2, IFI27L2, CACNB2, HK2, TTC3P1, GRM1, VAMP2, SEPTIN4, LHFPL3, ZFYVE28, CAMK2D, COX17, AKAP8L, LIN7A, MCF2, PRPH2, TRAJ14, CHRNA2, SNPH, FAM107A, GAL3ST3, ROGDI, PDE6C, GNG13, GAD1
